Organism: Gallus gallus
Source: miRDB v6.0
Method: targets predicted by MirTarget, scored from 50 to 100; a score above 80 is most likely real

Predicted targets, score 80 to 90 (83):
AARS2, ACSBG2, ADAMTS9, AFDN, AKAP14, ALDH6A1, BRSK1, CADM1, CAMSAP1, CBX1, CCL34, CCNJ, CDH8, CDK19, CGRRF1, CLINT1, COMTD1, CREBRF, DIO2, DUSP7, ECHS1, ENAH, ERBB4, EVA1C, FAM155A,
FAM60A, FGF6, FOXF1, FUT9, GPR146, GXYLT2, INSIG1, INSM1, INSYN2B, IRF2BPL, ISPD, JADE3, KIAA0825, MARCHF8, MARK3, MAT2L, MPC1L, MRPS36, MTF1, MTFR2, NDFIP2, NEK9, NEMP2, NFAT5, NMT2,
NOTCH2, NRBF2, PDHX, PEX13, PICALM, PTCHD3, PTK7, PTPRO, RAB11FIP2, RALYL, ROCK2, RORA, SACS, SCYL2, SEPTIN11, SERTAD2, SGMS1, SLC1A3, SLC4A4, SNW1, SPINT1, SPOPL, SSBP3, TES, TESK2,
TLN2, TMEM229B, TMPRSS2, TNFRSF11A, TNPO1, TOX, TP53INP1, ZBTB20

Predicted targets, score 90 to 100 (56):
ACSL1, B4GALT1, BICC1, C16orf52, CD24, CHN1, CHN2, CLDN11, CLTC, CRIPT, DRAM2, E2F5, ENC1, ERBB3, GAK, GNS, GRK7, HSPH1, ITSN2, KCNA6, KIF26B, L3MBTL2, LCA5, LIN9, LPCAT1,
LRP6, MAGI1, MAGI2, MARCKS, MGAT2, NAA25, NKD1, NME6, NR3C2, NRK, PIK3R1, PLCH1, PPP1R15B, PRKCZ, PSD3, PTPRM, RAB3IL1, RAB9B, RECK, RP2, SHROOM3, SIAH1, SPRY1, SSBP4, STRBP,
TANK, TNFAIP8, TP53BP2, WDSUB1, WHSC1, ZEB1

Transcript models since retired from RefSeq, score 80 or more (74):
XM_015295666 XM_004940617 XM_015275744 XM_015276101 XM_425084 XM_004938794 XM_015292484 XM_015277753 XM_015286801 XM_015292588 XM_015282801 XM_003642123 XM_015282800 XM_015275742 XM_015282802 XM_015275351 XM_015287964 XM_015280734 XM_015292242 XM_015297001 XM_015292239 XM_015275747 XM_004941167 XM_015287325 XM_015287331
XM_015291820 XM_015288961 XM_015275740 XM_015300487 XM_004938336 XM_015299507 XM_015281305 XM_015291816 XM_015280742 XM_015287333 XM_015282803 XM_015287334 XM_015292417 XM_015275746 XM_015280738 NM_001012585 XM_015276127 XM_417583 XM_015287332 XM_015281411 XM_015285037 XM_415100 XM_015278388 XM_015277749 XM_015277751
XM_015283984 XM_015275741 XM_015283993 XM_015296480 XM_004938334 XM_015275348 XM_015276099 XM_015284946 XM_015292236 XM_015280614 XM_004937311 XM_015285640 XM_015292584 XM_015278302 XM_015291787 XM_015282797 XM_015298224 XM_015290156 XM_420182 XM_015292585 XM_015285083 XM_015289410 XM_015292586 XM_015282804

microRNA: gga-miR-205a
